Organism: Homo sapiens
Source: ChEA3 tissue library, ovary
Content: genes co-expressed with the factor in samples of this tissue

Co-expressed genes (300):
FAM182B, PLK5, EEF1A1P10, CTB-25J19.1, DMRT2, RP11-501M7.1, MICAL2, ARAFP3, ST6GALNAC4P1, LDHAL6DP, CTD-2313J17.3, CCDC38, CTB-31N19.4, GPR88, KBTBD13, VPS25P1, CCNB1IP1P2, RP1-37M3.8, CAPN6, RP11-958N24.1, CDHR2, RP11-611O2.2, SSX3, GFRAL, SREBF2,
PRR36, FIBCD1, NR4A3, TFAP2B, KRT222, TMPRSS11B, ERAS, RP11-958N24.2, DNAH5, MMUT, FCRL2, EIF4A3P1, OR13D3P, ANO4, PRAMEF5, NPAP1, GS1-124K5.9, NLGN1, NEFM, SNX33, RBKS, GOLGA8EP, RBM17P2, TNXA, ACOT12,
ADGRE1, KLHL13, AC011330.5, HORMAD2, RP11-411B10.5, CTB-78O21.1, RP11-205A8.3, CNTNAP3P2, OR10A2, CYP2C18, UXS1, BICC1, IRX3, THAP12P9, PRAMEF6, PLGRKT, PLPPR1, ABCC11, ACSF2, ANKRD18CP, PIN1P1, ZFHX4, RP11-1281K21.1, RP13-565O16.2, PPARGC1A,
PKHD1, CALM1P1, RP11-301G21.1, RP3-449O17.1, TRAV14DV4, PARG, SLC16A11, TINAG, AC073135.3, NEBL, CPA6, CYLD, TBC1D3G, LYST, PDZK1P1, WASHC2C, FSBP, ACKR4, GPR21, BMS1P16, SCIN, NBPF7P, AOX3P, RP11-667F9.1, DAO,
BMS1P1, MAEL, BMS1P10, YIPF7, NRXN1, OR4C10P, WFDC9, OR4X1, BMX, GLT6D1, DNAI3, TAS2R7, SLC22A10, IGKV1OR1-1, IL22RA1, RELN, ELSPBP1, SI, REXO1L2P, C18orf63, OR52J3, TBX15, SAXO1, OR5K3, OR4F17,
FABP9, TOPAZ1, ZNF658B, OR4F4, RP11-481N16.1, TNP1, TAS2R8, NXPE4, LACRT, RP11-404J24.1, LGALS16, DEFB121, OR51D1, OR10A5, UBE2U, DEFB108A, OR6C2, OVOS2P, GSTA3, WFDC6, OR4F21, FRMPD2B, RIT2, OR2T6, OTOL1,
CYLC1, DEFB115, TAS2R9, OR2T33, TRGJP2, SPATA31D3, PLSCR5, OR4F3, RP13-157F18.2, SPINT4, RP11-652G5.2, CPO, OR56B2, PRAMEF4, OR12D1, OR52B2, KCNK18, OR6C4, KRTAP20-3, OR6K4P, OR2H1, SLC15A5, PLCZ1, NBPF6, BMS1P2,
OR8A1, FABP12, OR5H1, OR51B6, OVCH1, UBTFL7, API5P2, SEMG1, OR52K1, OR52W1, OR4C13, OR52E5, SMG1P4, OR13C3, IFNA4, AMBN, WDR64, GSTA7P, FAM106C, OR6C3, SHROOM2, RP11-294C11.9, EI24P2, SMG1P5, DEFB109B,
ATP13A5, SPZ1, OR4K13, GOLGA8DP, NF1P1, CLEC4F, SULT1C3, IFNA7, OR2T12, RP11-758G22.2, SMG1P2, GABRR3, DEFB108D, VN2R1P, RP11-632K20.2, OR4F7P, NRG4, LRRC37A4P, IL36B, OR2W1, SSU72L3, OR4C5, ADAM7, OR51T1, UOX,
DNAH12, SPATA16, RP11-294C11.8, GOLGA8F, OR52E2, SSX9P, CH17-264B6.4, ADGRG7, GSTA12P, SLC26A5, GNAT3, RGPD8, TG, ZC2HC1B, SPANXN4, OR51G1, SPANXN3, OR1B1, PRAMEF10, OR4C9P, UGT2B11, KLRC2, KRABD5P1, RP11-294C11.1, OR52B4,
DAZL, AMY2A, DEFB106B, CDH12P2, OR4F8P, OR52I2, OR2T4, TARDBPP2, PIK3C2G, SPATA31D4, OR4A47, ZNF658, LALBA, BPIFB6, AC104389.32, OR52D1, OR6C1, SPAM1, ERVV-1, OR2AK2, PARGP1, RIMS1, OR14C36, AWAT1, UBTFL5,
GSTA6P, TMIGD1, OR2T2, MUC12, MROH2B, ADGRG4, KIR3DL1, LPA, TMPRSS11F, OR4H12P, MORC1, OR10J4, MUC17, DPPA3P2, TAF7L, MTCO3P23, OR51K1P, RP11-45D17.1, RTTN, ABBA01000934.1, REG1B, CC2D2B, ASAH2, RP11-1396O13.14, POTEB2

Transcription factor: MITF (melanocyte inducing transcription factor)
